# HOXD13 (homeobox D13)

Organism: Homo sapiens
Source: ChEA3 tissue library, lung
Content: genes co-expressed with the factor in samples of this tissue

Co-expressed genes (300):
TUBB2B, DLX5, UBE2QL1, HMGB3P10, DCAF12L1, ZNF285BP, UTS2R, AC017104.4, FOXI1, OR2H5P, MREGP1, LRIT3, RP4-597N16.1, RP1-101K10.4, AP002530.2, PHB1P6, RP4-612B18.3, AP001331.1, CERS6, VCX, HELT, SRRM5, POU4F3, CDH22, KRT28,
CDH24, HNRNPA1, CBX2, AC090286.2, SOWAHA, MSX2, FOXD4L6, AC009336.19, HOXC10, GPR62, TMEM183AP1, RP11-197B12.1, PHB1P5, AK4P5, KIF1A, FOXD4L1, PCDH19, RP11-565J7.1, RPS15AP36, SPMIP10, DHX9, SEPHS1, ACTG1P22, MSTN, SOX9,
FDPSP8, RP11-66N11.6, CENPL, HOXD10, HOXA9, ZNF519P4, POU2AF3, ANP32E, HOXD3, ZKSCAN8P2, HMGN1P13, POU3F2, KIF5A, COL2A1, DBIP2, PPM1E, LL0XNC01-240C2.1, GS1-304P7.1, VHLL, HNRNPA3, AL022345.7, DCAF4L1, MRPL40P1, FBXO5, AC117947.1,
RP11-1021O19.2, PDCL2, HOXC9, HNRNPA0, H3-3A, ADGRB2, AMY2A, SCML2, AC018641.7, HNRNPR, ST8SIA2, PARP1, RP11-488L18.6, TFAP2B, OR11M1P, RPRD1A, ZCCHC12, TUBB, RP11-38J22.2, AP002414.1, HOXA10, GBX1, CLCP2, UBL4B, CCSAP,
FAM169A, FREY1, RP11-325P15.1, TMSB15A, ADAM22, HOXD11, MEX3A, SEPTIN3, RP11-734C14.2, HMGN5, LMNB1, LIN9, MEP1B, PODXL2, SMG7, ADNP2, SEPTIN14P12, GS1-304P7.2, HCN3, OLIG2, TXNDC16, CACNA1B, ADAM1A, RNF182, SMC1A,
HMX3, CLSTN2, RP11-447H19.2, NXPH4, DUSP9, RAB39A, CDK5R1, HOXC5, HOXD9, RORB, B4GALNT1, CFL1P8, CHRNB2, MCM7, C2CD4C, H2BW2, CBS, PNN, NSG1, CENPF, LRRC14B, PROX1, ADCY1, POU2F3, RGS21,
MARCKSL1, HOXC11, MSH2, B4GALNT4, CCKBR, AVIL, PEX5L, FEN1, OR2H2, ZWINT, PITX2, CTD-2367A17.1, KIF18B, HEPACAM2, NUP160, DLX1, TMEFF2, PIANP, KLHL23, NUF2, TXNRD3, ANKRD13B, E2F3, HDAC2, DIRAS1,
RP3-336K20__B.2, SRSF1, KCNB2, ILF3, DTL, AL022345.10, TMEM179, PDX1, CCNJ, CDCA5, TARDBP, KIF5C, DUSP26, CBX1, UBTF, CNTF, AHCTF1, RP5-1099C19.2, CBLN2, TTBK1, FOXN4, RP11-216N14.5, HMGB2, CRACD, FOXD4L4,
BUB1B, TRA2B, CS, EZH2, CDK2, FBXO41, TRIM36, EIF3LP3, RIMBP2, JADE3, STMN1, TOPBP1, PAK6, ZBTB12, PRIMA1, NMU, LRRIQ4, HNRNPA2B1, ZNF24, GNAT3, RPL12P30, CDC25A, RP11-974F13.1, TEX14BP, MYEF2,
VWA5B2, GPR27, MAP7D2, ARHGAP33, TRMU, FOXM1, TPR, OR2T8, VENTXP5, TIMELESS, DPYSL3, SYNCRIP, RP11-1167A19.6, CEP97, MYLK2, GTSE1, TMEFF1, ZNF664, POLE, VN1R90P, CDX2, MCM2, TP73, FBXO45, DDN,
INSM1, EIF3KP1, RCC2, BCLAF1, ESPL1, BCL7A, GSTM3P1, ACNATP, FAM168B, CARMIL3, TMEM201, IPO9, XPO5, CKAP2L, ATP1A3, NCAPD3, WASF1, ADGRL1, ZIC3, NKAIN2, CCNE1, TMEM74, GRM2, NEMP1, CBX5,
IRAG2, ZBTB39, ENO1P4, PIRT, LHX2, PTMAP1, CCDC177, MTA2, C22orf31, UCHL1, UBXN7, PRCC, FUBP1, INCENP, MAPK4, GAREM2, CSPG5, DYNC1I1, AC013439.4, IGLVIVOR22-1, ASCL2, BLM, C1QL4, SLC45A2, MAZ
